Organism: Homo sapiens
Source: Harmonizome dataset CCLE Cell Line Gene Expression Profiles
Set type: cell line
Association: gene-cell line associations by differential expression of gene across cell lines
Measurement: gene expression by microarray

High expression (566):
ELANE, SPNS3, SENP6, PRTN3, AZU1, PROK2, SMIM21, CCDC169, HSH2D, ZNF521, ZBTB33, LST1, PDZD7, STAR, EPX, PRG3, SPI1, NRG4, RNASE2, TRIM13, NRROS, JUND, CLEC11A, PABPC3, B3GNT8,
PPP1R27, PRG2, HRH4, CD300LB, TPTE2P6, C16orf86, TRIM35, ADGRE2, NUDT7, NSMAF, SPN, CCL5, IL3RA, ERCC2, CFD, TYROBP, MMP21, EMB, LRG1, RNF24, BPI, RNASE2CP, ITGAL, MLC1, CSF3R,
ADCK5, RPS6KA1, CD33, PTDSS1, MKNK1, RPS20, TSKS, LMNB1, FRY, DOT1L, KCNN2, TVP23C, CHRAC1, CPSF1, FKBP8, SYMPK, CCL23, FLT3, IGLV9-49, STXBP2, RNASE3, DOK2, SLC6A13, CD4, TMEM102,
C3orf80, RREB1, POLD1, MCM4, COPS5, MTRES1, CEBPA, NIPAL2, DACH1, EXOSC4, PARP8, OOSP2, SLC11A1, WT1-AS, CYRIB, TMEM121B, LOC100506014, ALOX12, PPP6R1, UTF1, NKAPP1, CAMKK2, TMT1B, GPR84, FUT7,
CYTH4, LAIR1, UBE2W, CACNA2D4, TONSL, RANBP9, ATP5F1D, CCDC25, ELP3, MRPL54, HNRNPUL1, MEF2D, AK2, NCKAP1L, MAF1, TRIM27, GFI1, ATP23, MAU2, PUS1, TGS1, LOC284933, DYNLT5, EIF4EBP1, DENND3,
TRAV24, TOP1MT, ADAT3, ARHGEF1, UBXN8, SERPINI2, P2RY2, IL17RA, NLRP3, TREM2, TSPOAP1, TOMM6, ZFP57, MTM1, MBNL1, YTHDF3, PTK2B, LOC286367, CSPP1, MS4A7, WDR49, ERI2, QTGAL, SLC35G3, PARVG,
NLRP12, CST7, ATP6V1C2, HNRNPU, CSRP3, TMEM259, MLST8, KCNE1, MID1IP1, SLC43A1, GPR108, COMMD3, ERICH1, PIWIL4, PLEKHG7, NUP62, UPB1, KBTBD11, IKBKB, PLPPR3, MRPL1, HMX2, CIB3, FARSA, P2RX1,
WT1, APAF1, TGM5, PBX3, KHSRP, GPAA1, RILPL2, LAMP5, VPS37A, MAK16, PCM1, SYTL1, CNPY3, LOC100506882, GPN3, ARMC1, LOC643072, MPO, SATB1, SHANK1, DOHH, MTO1, ADGRG3, PRR22, DAZAP1,
MATK, MACROH2A1, ALDH16A1, N4BP2L1, TEX101, SIGLEC7, UBE2V2, HK3, PWRN2, COLQ, CTSG, KCNAB2, TTTY14, HCK, ARL11, APOBR, TP53RK, ERLIN1, CCDC61, SIRPD, LILRB4, RPL30, C16orf54, INTS10, SFT2D1,
PYCARD, ZBTB7A, C8orf44, CLNS1A, EEF1A1, DRC8, RRS1, ITGB2, FBXL6, OTUD6B, PGLS, ERVW-1, SNHG6, CHCT1, RHEX, DCANP1, TERB1, C3AR1, TAS2R1, MICAL1, ERP29, LOC100505835, QPCTL, LILRA1, BAG4,
S1PR4, TIPE2, LRCH4, DEF6, LOC100652999, TRPM4, H3-4, PRKDC, BCLAF1, FES, GMFG, HP, ACRBP, PUF60, THAP1, SEMA3G, TNFSF13B, F13A1, SLC75A1, LGALS9, LRIT1, HESX1, GIPC3, MYBPH, BAG6,
ELOC, TIFAB, NDUFA13, PTPN6, WAS, N4BP2L2-IT2, STAC3, SLC66A1, ADGRG5, SEL1L2, BCKDHA, SIRPB1, ARHGAP4, MRI1, CXCR2, CCR2, MT1G, SPATA19, CYC1, UBXN2B, VCPIP1, EEF1AKMT1, DUS3L, ARHGAP11A, NIPSNAP3B,
FUT4, IRAK3, CD300C, SYNCRIP, ZNF324B, KIAA0930, SELPLG, USE1, TBKBP1, CXXC1P1, ELOVL3, SREK1IP1, CNOT6L, POLR1H, CELA1, FOXP1-IT1, LOC648987, TEX15, CFAP119, PNPLA1, XAB2, LAT2, PTPN7, COMMD6, RXFP1,
SPPL2B, PDCD2, SMG9, SLC22A16, MTDH, TASL, PAN3, SLAMF8, ZNF526, ORM2, BMP8B, TRAV27, EVI2B, VAMP8, MOB3A, JMJD1C, ST3GAL3, NBN, GPR85, FNTA, OAZ1, ZNF524, CLC, MICU2, AIF1,
LOC100506071, EXOSC8, LPAL2, SARS2, CIDEB, RAB3D, CD300A, MRPL13, TAF2, EMILIN2, ORM1, PIGB, FRY-AS1, PHF10, MS4A6A, NXF3, TMEM70, FXYD4, JOSD2, ARHGAP45, MYH1, DDX49, RASA3, SLC26A8, HAPLN4,
MYO1F, LYN, TMPRSS12, MCEMP1, PRAM1, CLTCL1, ESD, LYPLA1, VPS28, LOC339352, LINC00161, NAA38, CEBPE, RAVER1, TMEM86B, DOCK8, LPO, NKG7, CWC22, NOL8, SHISAL2A, HOXA11-AS, RXRB, RNH1, VARS1,
SYCP2L, LMO4, MS4A14, SLC45A3, LOC153684, SPART-AS1, PRRC2A, GHRL, ADISSP, MRPS28, LYST, PXK, ADAT2, LOC286114, ICOSLG, OPA3, ELF1, AP5B1, MBD3, MTHFD1L, BIN2, RBIS, RCC1, BAZ2B, HOXA11,
ATP13A1, INTS9, METTL21A, PIH1D1, CAT, PAN3-AS1, VPS36, RASGRP4, LRRC25, ALOX5AP, FAM32A, SIGLEC11, ZNF516, ORAI1, TRAPPC11, BRCA2, TAAR3P, SIGLEC17P, PLPBP, C1orf162, CD300LF, HVCN1, ANKLE1, SOCS2, IMPA1,
CILP2, EIF3H, LACTB2, ROPN1L, GMIP, TFB1M, RNF139, C19orf25, LINC00028, SIRPB2, PRR34, PEX2, NAPSB, N4BP2L2, CCNA1, RNASE6, ZNF473, ZEB2, MS4A3, P2RY8, EEF2, DCAF15, CALM3, TRIM66, DOP1A,
PHACTR3, COPE, COLGALT1, CNOT7, SAMD10, CHST4, CLIC1, GNA15, TMEM221, NIPSNAP3A, TNN, LOC100286922, THBS4, MAPK14, ZNF556, LYZ, DAZAP2, CCDC22, ZC3H3, WDR27, TELO2, SLC39A3, POLR1A, ANKRD53, HOXA6,
ZDHHC2, SETDB2, LMO2, GABRA4, FLVCR2, AGPAT5, SF3A2, GNLY, LINC00320, OR10A3, SLC22A15, TRDC, SEC63, SLC12A1, DNAJC7, TBXAS1, MTFR2, PLD4, CCL24, COL23A1, CFP, GPR132, SLC19A1, CEACAM4, UTP23,
SIRT6, STING1, RASSF2, SNAI3, UPK3A, CCDC172, ARMH1, SERPINB10, CD93, SPIDR, CSF2RA, SNRNP70, LINC00550, ESF1, AKAP8, SHKBP1, IL38, ASH2L, WBP4, TEX26, LRRC8C, PCP2, CPB1, ECHDC1, TRIR,
MRPL33, BLTP3B, MOSPD3, ASGR2, LILRA2, TLR2, RRN3P2, LENG8, RECQL4, ABHD16A, RNF220, MTMR6, SLC35A1, TESMIN, ORAI3, LINC00092

Low expression (149):
ZNF35 SRD5A1 NHLRC3 DENND4C LRRC42 PROSER1 KIF3A TANC1 SLC12A2 RAB12 CAPRIN2 TUBB2A ZNF664 FREM1 TMEM263 WASL SMAD5 CA3 RUFY3 PCDHGB6 NCOA1 VAPB IDS CD59 CGRRF1
ZNF8 GARRE1 CNIH3 C12orf75 C1orf122 SAMD8 ZNF721 KIAA1191 LGMN ARHGAP5 NGRN PDZD11 RAB15 MPZL1 SLC37A3 FAM177A1 SPATS2 RTKN CASK RASD2 MSANTD3 SNAP47 TENT4A PDE8A SIPA1L1
DNAI7 YAP1 P4HA2 TMEM134 INSYN2A PLA2G12A DZIP3 TMCC1 HMCES MARCKS PFKM ABCA11P IFT22 TRIM37 FBXO21 NT5C3B ATP1B1 TMEM237 ZYG11B MTA3 FNBP1L TRIO NEDD4L PHLPP2 KRT3
RGS3 KIFAP3 BAD RAB3GAP1 SKIL STAU1 CCDC92 RNF168 RRAS2 NYAP2 ARL2BP DIPK1A AKTIP SESTD1 TSPAN13 LOC100506476 SGCB FMNL2 WWC3 HACD3 PLPP1 SUN1 UBXN2A C1orf198 LRRC8A
TVP23A SLC41A2 TNFRSF21 SNTB2 RHPN2 MFN1 RBFOX2 ATXN1L TRAF5 ABI2 NCKAP1 LRRC31 MFSD6 KIF3B FGF7 ZNF827 PDE4DIP ABCC11 TSC22D2 ZNF567 DYNC1H1 GLIS2 LRRC1 B3GNT1 SLC18B1
PFN2 BMPR2 KCTD21 MEAK7 GUK1 SLC11A2 PPP4R1 PXN KLHL27 GALNT2 TFG RBSN TOM1L1 TNFAIP1 GFPT1 ARPC1A TCEAL4 AFF4 ZBTB8A ACP6 DCDC1 DMRTA1 CARMIL1 DLG5

Set: MOLM13
Human acute myeloid leukemia cell line; established from the peripheral blood of a 20-year-old man with acute myeloid leukemia AML FAB M5a at relapse in 1995 after initial myelodysplastic syndromes. (BRENDA Tissue and Enzyme Source Ontology, BTO_0004175)
